# all-trans-nonaprenyl-diphosphate synthase (geranyl-diphosphate specific) activity

Organism: Rattus norvegicus
Source: Gene Ontology annotations
Aspect: molecular function
Evidence codes: ISO sequence orthology

Catalysis of the reaction: 7 isopentenyl diphosphate + (2E)-geranyl diphosphate = all-trans-nonaprenyl diphosphate + 7 diphosphate.

Genes annotated directly (2):
- Pdss1 (decaprenyl diphosphate synthase subunit 1): contributes to, ISO
- Pdss2 (decaprenyl diphosphate synthase subunit 2): contributes to, ISO

Identifier: GO:0052923
Parent terms: is a prenyl diphosphate synthase activity
